# MET activates RAS signaling

Organism: Homo sapiens
Source: Harmonizome dataset Reactome Pathways 2024
Set type: pathway
Association: protein-pathway associations from curated pathways
Measurement: association by literature curation

Genes (11):
- GRB2 (growth factor receptor bound protein 2)
- MET (MET proto-oncogene, receptor tyrosine kinase)
- MUC20 (mucin 20, cell surface associated)
- KRAS (KRas proto-oncogene, GTPase)
- HGF (hepatocyte growth factor)
- SHC1 (SHC adaptor protein 1)
- NRAS (NRAS proto-oncogene, GTPase)
- SOS1 (SOS Ras/Rac guanine nucleotide exchange factor 1)
- HRAS (HRas proto-oncogene, GTPase)
- RANBP10 (RAN binding protein 10)
- RANBP9 (RAN binding protein 9)

Link: https://reactome.org/PathwayBrowser/#/R-HSA-8851805
